nuclear migration along microfilament
Gallus gallus, Gene Ontology annotations

The directed movement of the nucleus along microfilaments within the cell, mediated by motor proteins.

Identifier: GO:0031022
Synonyms: nuclear migration, microfilament-mediated
Parent terms: is a nuclear migration; is a actin filament-based movement; is a actin filament-based transport
Aspect: biological process
Evidence codes: IEA electronic annotation

Genes annotated directly (1):
- SUN2 (Sad1 and UNC84 domain containing 2): involved in, IEA
